Organism: Caenorhabditis elegans
Source: Gene Ontology annotations
Aspect: cellular component
Evidence codes: IBA biological aspect of ancestor

Genes annotated directly (1):
- nabp-1 (GTP_EFTU_D2 domain-containing protein;OB domain-containing protein): part of, IBA

GO term: SOSS complex
A protein complex that functions downstream of the MRN complex to promote DNA repair and the G2/M checkpoint. The SOSS complex associates with single-stranded DNA at DNA lesions and is composed of SOSS-B (SOSS-B1/OBFC2B or SOSS-B2/OBFC2A), SOSS-A/INTS3 and SOSS-C/C9orf80.
Identifier: GO:0070876
Parent terms: is a nuclear protein-containing complex
